Organism: Homo sapiens
Source: DSigDB
Evidence: text mining of abstracts

Genes named with it (51):
- ACKR5 (atypical chemokine receptor 5): PMID 22248365, 21606192, 24886543, 21071029, 21071029, 24287563
- AKR1B1 (aldo-keto reductase family 1 member B): PMID 21988936, 23051174, 22037250, 20698844, 25029850, 20045012
- ALB (albumin): PMID 21728820, 22181816, 21113840, 21728824, 20050878, 20346316
- BDNF-AS (BDNF antisense RNA): PMID 21402451, 21617527, 20376837, 19995565, 24381588, 24381588
- BRD2 (bromodomain containing 2): PMID 21778220, 22632096, 23212832, 23312476, 23144466, 22430044
- BTF3P11 (basic transcription factor 3 pseudogene 11): PMID 20530522, 22613593, 21042414, 23001207, 22556124, 21310600
- CD8A (CD8 subunit alpha): PMID 22467115, 20375552, 24520334, 20362510, 24650456
- CDT1 (chromatin licensing and DNA replication factor 1): PMID 19828691, 21679161, 23554453, 20178799, 20178799
- CPB1 (carboxypeptidase B1): PMID 20420936, 20420936, 22654799, 24434083, 22261821
- CRH (corticotropin releasing hormone): PMID 21051591, 20219855, 24680291, 20631004, 19537920, 21600230
- CYGB (cytoglobin): PMID 20153344, 21335661, 22273564, 21388459, 22654823, 23180418
- CYP17A1 (cytochrome P450 family 17 subfamily A member 1): PMID 23775394, 24314739, 22285649, 21683476, 24389397, 21295601
- CYP21A2 (cytochrome P450 family 21 subfamily A member 2): PMID 22273564, 23329621, 20375886, 23345132, 23142464, 25071417
- CYP2B6 (cytochrome P450 family 2 subfamily B member 6): PMID 21686136, 23125282, 24160919, 24334658, 20637317, 22445027
- CYP2C8 (cytochrome P450 family 2 subfamily C member 8): PMID 23125282, 23125282, 23598873, 22713311, 22713311, 23415678
- DDR2 (discoidin domain receptor tyrosine kinase 2): PMID 22142976, 21198677, 19728035, 19995565, 21539451, 20423713
- DECR1 (2,4-dienoyl-CoA reductase 1): PMID 20153344, 22165289, 19819434, 21945397, 23585128, 20570159
- ESR1 (estrogen receptor 1): PMID 22176992, 25029850, 21303941, 21819250, 21300119, 23803009
- GCK (glucokinase): PMID 22302466, 20541672, 23671531, 20007738, 20007738, 20534728
- GGH (gamma-glutamyl hydrolase): PMID 23283592, 23104863, 20719245, 24219006, 25092967, 23726254
- GLUD1 (glutamate dehydrogenase 1): PMID 21185333, 22091394, 23178659, 21831349, 20570159
- HLP (hyperkeratosis lenticularis perstans): PMID 21429754, 22899011, 22253426, 20637317, 20621111, 24242708
- HSD11B1 (hydroxysteroid 11-beta dehydrogenase 1): PMID 21478748, 21407165, 22621680, 22445027, 20411996
- HSD11B2 (hydroxysteroid 11-beta dehydrogenase 2): PMID 23485106, 22106846, 23770322, 23770322, 23993097, 23678035
- HSD17B6 (hydroxysteroid 17-beta dehydrogenase 6): PMID 22273564, 20607749, 22445027, 24299954, 24793988
- HSD3B1 (hydroxy-delta-5-steroid dehydrogenase, 3 beta- and steroid delta-isomerase 1): PMID 22271526, 22271526, 20524793, 20534728, 23450050, 20943790
- IFNG (interferon gamma): PMID 19581019, 20163889, 20646268, 24650456, 22975513
- IGF1 (insulin like growth factor 1): PMID 23402947, 21291516, 21982576, 21982576, 22524444, 22017816
- IGFBP1 (insulin like growth factor binding protein 1): PMID 23104863, 21643762, 23737215, 22430044, 22875459, 22875459
- IL10 (interleukin 10): PMID 20599998, 23635771, 21643762, 23446847, 21606192, 24793567
- IL6 (interleukin 6): PMID 21566261, 20691987, 20843286, 21093577, 22712469, 21643762
- INS (insulin): PMID 21566261, 24715632, 21210860, 21617527, 25092967, 22588361
- LEP (leptin): PMID 22114592, 20134198, 20541665, 22875459, 22066824, 22022605
- LIF (LIF interleukin 6 family cytokine): PMID 22811313, 21299886, 23212832, 23427231, 21600230
- MAPK3 (mitogen-activated protein kinase 3): PMID 23446847, 20553277, 22182832, 22019845, 22584352, 21747041
- NGF (nerve growth factor): PMID 23074265, 21402451, 23696568, 24381588, 23356127, 23356127
- NR3C1 (nuclear receptor subfamily 3 group C member 1): PMID 24048401, 24048401, 21093577, 21549189, 21820043, 22315456
- PNPLA3 (patatin like domain 3, 1-acylglycerol-3-phosphate O-acyltransferase): PMID 22114592, 20346316, 22022605, 23782216, 22098614, 24741521
- POMC (proopiomelanocortin): PMID 21968279, 22445967, 24595153, 21256679, 23445430, 21813244
- PRL (prolactin): PMID 20414043, 23057419, 21291516, 21552193, 23983241, 20333354
- SCN5A (sodium voltage-gated channel alpha subunit 5): PMID 22717246, 20638339, 24745834, 22252080, 23680224, 25048047
- SHBG (sex hormone binding globulin): PMID 21778220, 23173678, 22049169, 22916165, 21532602, 20863330
- SIL1 (SIL1 nucleotide exchange factor): PMID 25029850, 19955259, 21397200, 21353476, 23090820, 22786453
- SLC7A1 (solute carrier family 7 member 1): PMID 20881377, 19924683, 21864554, 21831349, 22146133
- STS (steroid sulfatase): PMID 21723668, 21683476, 23276394, 23806558, 22864060, 21693170
- SULT2A1 (sulfotransferase family 2A member 1): PMID 20191499, 21411558, 23084789, 22715193, 22985672, 24845188
- TNF (tumor necrosis factor): PMID 20202657, 21255931, 21643762, 21606192, 24793567, 24512496
- TRAPPC9 (trafficking protein particle complex subunit 9): PMID 21210860, 23415678, 23435358, 22269901, 22261821
- TYRP1 (tyrosinase related protein 1): PMID 23212832, 23144466, 24256992, 24851135, 23737215, 24608520
- UBL4A (ubiquitin like 4A): PMID 21185333, 22091394, 22195359, 22165289, 23023104, 23023104
- VCAM1 (vascular cell adhesion molecule 1): PMID 23782216, 22155530, 22018827, 22018827, 21071029

Compound: PRASTERONE
